C3AR1 (Homo sapiens): relations recorded in curated interaction databases

C3AR1 interacts with ABCB9 (IntAct/BioGRID) [PMID 28514442]; ACAD9 (IntAct/BioGRID) [PMID 28514442]; ADGRL3 (IntAct/BioGRID) [PMID 28514442, 33961781]; AGPAT4 (IntAct/BioGRID) [PMID 28514442, 33961781]; ARV1 (IntAct/BioGRID) [PMID 28514442, 33961781]; ATP2B3 (IntAct/BioGRID) [PMID 28514442, 33961781]; ATP2B4 (IntAct/BioGRID) [PMID 28514442, 33961781]; ATP5F1B (IntAct/BioGRID) [PMID 28514442]; ATP5PB (IntAct/BioGRID) [PMID 28514442, 33961781]; ATP7A (IntAct/BioGRID) [PMID 28514442, 33961781]; ATP9A (IntAct/BioGRID) [PMID 28514442, 33961781]; B4GALT7 (IntAct/BioGRID) [PMID 28514442, 33961781]; C3 (HPRD) [PMID 11342658]; C4A (HPRD) [PMID 9725198]; CCDC115 (IntAct/BioGRID) [PMID 28514442, 33961781]; CERS2 (IntAct/BioGRID) [PMID 28514442, 33961781]; CERS5 (IntAct/BioGRID) [PMID 28514442, 33961781]; CERS6 (IntAct/BioGRID) [PMID 28514442, 33961781]; CKAP4 (IntAct/BioGRID) [PMID 28514442]; CUX1 (BioGRID) [PMID 33961781]; DGAT1 (IntAct/BioGRID) [PMID 28514442, 33961781]; ECSIT (IntAct/BioGRID) [PMID 28514442, 33961781]; EDA (IntAct/BioGRID) [PMID 28514442, 33961781]; ELOVL2 (IntAct/BioGRID) [PMID 28514442, 33961781]; FAM241A (IntAct/BioGRID) [PMID 28514442, 33961781].
C3AR1 interacts with FITM2 (IntAct/BioGRID) [PMID 28514442, 33961781]; GLMN (IntAct/BioGRID) [PMID 28514442]; GNPAT (IntAct/BioGRID) [PMID 28514442]; GOLGA5 (IntAct/BioGRID) [PMID 28514442, 33961781]; GPR89A (IntAct/BioGRID) [PMID 28514442, 33961781]; GPR89B (BioGRID) [PMID 28514442, 33961781]; HACD2 (IntAct/BioGRID) [PMID 28514442, 33961781]; HELLS (IntAct/BioGRID) [PMID 28514442, 33961781]; HMOX2 (IntAct/BioGRID) [PMID 28514442, 33961781]; HSDL1 (IntAct/BioGRID) [PMID 28514442]; LETMD1 (IntAct/BioGRID) [PMID 28514442, 33961781]; LMBR1 (IntAct/BioGRID) [PMID 28514442]; LPAR1 (IntAct/BioGRID) [PMID 28514442, 33961781]; LPCAT3 (IntAct/BioGRID) [PMID 28514442, 33961781]; LRRC8A (IntAct/BioGRID) [PMID 28514442]; MACO1 (IntAct/BioGRID) [PMID 28514442, 33961781]; MBOAT7 (BioGRID) [PMID 33961781]; MFSD8 (IntAct/BioGRID) [PMID 28514442, 33961781]; MSMO1 (IntAct/BioGRID) [PMID 28514442, 33961781]; MT-ATP8 (IntAct/BioGRID) [PMID 28514442]; NAT14 (IntAct/BioGRID) [PMID 28514442, 33961781]; NCAPG (IntAct/BioGRID) [PMID 28514442]; NDC1 (IntAct/BioGRID) [PMID 28514442, 33961781]; NDUFA12 (IntAct/BioGRID) [PMID 28514442]; NDUFAF1 (IntAct/BioGRID) [PMID 28514442, 33961781].
C3AR1 interacts with NDUFB1 (IntAct/BioGRID) [PMID 28514442]; NDUFB3 (BioGRID) [PMID 33961781]; NDUFB5 (IntAct/BioGRID) [PMID 28514442, 33961781]; NDUFC2 (BioGRID) [PMID 33961781]; ORC5 (IntAct/BioGRID) [PMID 28514442, 33961781]; PEX13 (IntAct/BioGRID) [PMID 28514442, 33961781]; PEX16 (IntAct/BioGRID) [PMID 28514442, 33961781]; PLD6 (IntAct/BioGRID) [PMID 28514442, 33961781]; POMK (IntAct/BioGRID) [PMID 28514442, 33961781]; PTPN1 (IntAct/BioGRID) [PMID 28514442, 33961781]; PTPN2 (IntAct/BioGRID) [PMID 28514442, 33961781]; RAB2A (IntAct/BioGRID) [PMID 28514442, 33961781]; RDH14 (IntAct/BioGRID) [PMID 28514442, 33961781]; REEP5 (IntAct/BioGRID) [PMID 28514442, 33961781]; RMND1 (IntAct/BioGRID) [PMID 28514442]; RTL8C (IntAct/BioGRID) [PMID 28514442]; SC5D (IntAct/BioGRID) [PMID 28514442, 33961781]; SCCPDH (IntAct/BioGRID) [PMID 28514442, 33961781]; SLC19A2 (IntAct/BioGRID) [PMID 28514442, 33961781]; SLC22A18 (IntAct/BioGRID) [PMID 28514442]; SLC25A17 (IntAct/BioGRID) [PMID 28514442, 33961781]; SLC35F2 (IntAct/BioGRID) [PMID 28514442, 33961781]; SLC35F5 (IntAct/BioGRID) [PMID 28514442, 33961781]; SLC39A1 (IntAct/BioGRID) [PMID 28514442, 33961781]; SLC7A2 (IntAct/BioGRID) [PMID 28514442, 33961781].
C3AR1 interacts with SNTA1 (BioGRID) [PMID 15123239]; SNX14 (IntAct/BioGRID) [PMID 28514442, 33961781]; SPPL3 (IntAct/BioGRID) [PMID 28514442, 33961781]; ST7 (IntAct/BioGRID) [PMID 28514442, 33961781]; STAT3 (IntAct/BioGRID) [PMID 28514442]; TCAF2 (IntAct/BioGRID) [PMID 28514442, 33961781]; TLCD4 (IntAct/BioGRID) [PMID 28514442, 33961781]; TMEM120B (IntAct/BioGRID) [PMID 28514442, 33961781]; TMEM160 (IntAct/BioGRID) [PMID 28514442, 33961781]; TMEM63A (IntAct/BioGRID) [PMID 28514442, 33961781]; TMEM68 (IntAct/BioGRID) [PMID 28514442, 33961781]; TMPPE (IntAct/BioGRID) [PMID 28514442, 33961781]; TSPAN15 (IntAct/BioGRID) [PMID 28514442, 33961781]; UBE2Q1 (IntAct/BioGRID) [PMID 28514442, 33961781]; UQCC1 (IntAct/BioGRID) [PMID 28514442]; USP22 (IntAct/BioGRID) [PMID 28514442, 33961781]; UXS1 (BioGRID) [PMID 33961781]; VEZT (IntAct/BioGRID) [PMID 28514442, 33961781]; VMA21 (IntAct/BioGRID) [PMID 28514442, 33961781]; YIPF3 (IntAct/BioGRID) [PMID 28514442, 33961781]; ZDHHC13 (IntAct/BioGRID) [PMID 28514442, 33961781]; ZDHHC17 (IntAct/BioGRID) [PMID 28514442, 33961781]; ZDHHC21 (IntAct/BioGRID) [PMID 28514442, 33961781]; ZDHHC6 (IntAct/BioGRID) [PMID 28514442, 33961781]; ZFPL1 (IntAct/BioGRID) [PMID 28514442, 33961781].